# cortical granule

Organism: Canis lupus familiaris
Source: Gene Ontology annotations
Aspect: cellular component
Evidence codes: IEA electronic annotation; ISS sequence or structural similarity

A secretory vesicle that is stored under the cell membrane of an egg. These vesicles fuse with the egg plasma membrane as part of egg activation and are part of the block to polyspermy.

Genes annotated directly (5):
- MYH9 (myosin heavy chain 9): located in, IEA; ISS
- HEXB (hexosaminidase subunit beta): located in, IEA
- PADI6 (peptidyl arginine deiminase 6): located in, IEA
- ASTL (astacin like metalloendopeptidase): located in, IEA
- CALR (calreticulin): located in, IEA; ISS

Identifier: GO:0060473
Parent terms: is a secretory granule
